SIX5 human tf ARCHS4 coexpression
Homo sapiens, Enrichr library ARCHS4 TFs Coexp

Set type: genes whose expression correlates most with the named gene across public RNA-seq samples
Resource: http://amp.pharm.mssm.edu/archs4

Genes (299):
ABL1, ACTN4, ADAM15, ADAMTS7, AGRN, AKT1, AKT1S1, AMOTL2, ANAPC2, ANKRD52, ANO8, AP1S1, AP3D1, ARFGAP1, ARHGAP39, ARHGDIA, ARHGEF17, ATN1, ATXN2L, B4GALT2, BAG6, BCAM, BCAR1, BCL9L, BOK,
BOP1, BSG, BTBD2, CAMSAP3, CAPNS1, CARM1, CASKIN2, CD151, CD276, CD81, CDC34, CDC37, CDC42BPB, CDC42EP1, CDK16, CENPB, CEP170B, CHD4, CHERP, CHPF, CIC, CLUH, CNOT12, COL18A1, CPSF1,
CRACR2B, CSNK1E, CTB-50L17.10, CUL7, DAG1, DAPK3, DAZAP1, DDR1, DMPK, DUS1L, DVL1, DVL2, DVL3, EEF2, EFNB1, EFS, EIF4G1, EMD, EPHB4, EPN1, ERF, FAM234A, FASN, FASTK, FBRSL1,
FBXL19, FGFRL1, FKBP10, FOXP4, FSCN1, FZD2, FZD8, GALNT2, GANAB, GCN1, GIPC1, GJD3, GLIS2, GNB2, GPC1, GTF3C1, HDGF, HDLBP, HES4, HNRNPL, HNRNPUL1, IDUA, IGF2BP2, IGFBP2, INF2,
INPPL1, INTS1, IPO4, IRF2BP1, ISOC2, ITGB5, KDELR1, KDM5C, KHSRP, KIRREL1, KLHL17, LAMA5, LAMB2, LLGL1, LMNB2, LRFN4, LRP5, LRRC75B, LSR, LTBP3, LTBP4, MAP2K2, MAP3K6, MARVELD1, MAZ,
MBD3, MDFI, MDK, MEGF8, MEN1, METRN, MFGE8, MGAT4B, MLLT1, MOGS, MRC2, MRPS2, MTA1, MXRA8, MYL9, MYO1C, NACC1, NCOR2, NDST1, NECTIN2, NELFB, NEURL4, NFATC4, NFE2L1, NHERF2,
NHSL3, NIBAN2, NME4, NOTCH3, NR2F6, NT5DC2, NUCB1, NXN, OBSL1, OPLAH, P3H3, P4HB, PAK4, PCNX3, PDAP1, PDLIM7, PELP1, PFDN6, PIEZO1, PIK3R2, PLOD1, PLOD3, PLXNA1, PLXNB1, PLXNB2,
POFUT2, POLRMT, PPDPF, PPP1R14B, PPP1R16A, PPP1R26, PRKCSH, PRR12, PRRC2A, PSMD3, PTBP1, PTDSS2, PTK7, PTMS, PTOV1, PTPA, PTPN23, PTPRF, PTPRU, PXDN, PYCR1, RAB11FIP3, RAB1B, RABL6, RAI1,
RARG, RCC1L, RECQL4, REPIN1, RFNG, RHBDF1, RING1, RP11-141C7.3, RP11-578O24.2, RP11-958N24.1, RPL13, RPL7A, RPL8, RPS10, RPS2, RPS9, RPSA, RRBP1, RUSF1, SACK1H, SAMD4B, SCAF1, SCAP, SCARF2, SCRIB,
SCYL1, SDF4, SELENON, SEMA3F, SERPINH1, SH3GL1, SH3GLB2, SHC1, SLC1A5, SLC25A10, SLC2A4RG, SLC38A10, SLC39A7, SLC4A2, SMARCA4, SMARCD1, SMO, SMPD4, SMTN, SNAPC4, SND1, SNX33, SORBS3, SOX3, SPINDOC,
SREBF1, SREBF2, SSH3, STRN4, SYDE1, SYMPK, SZRD1, TAF6, TAOK2, TBC1D16, TCF3, TEAD2, TEAD3, TELO2, TMEM129, TMEM132A, TMEM184B, TMEM214, TMEM250, TMEM259, TMEM94, TNRC18, TNS2, TRAF7, TRIM28,
TRIOBP, TRIP6, TSC2, TSPAN9, U2AF2, UBA1, UPF1, USP5, VARS1, VASN, WIZ, YAP1, ZBTB12, ZC3H7B, ZDHHC8, ZNF205, ZNF219, ZNF282, ZNF358, ZNF512B, ZNF598, ZNF629, ZNF768, ZNF865
